# SP-96

Organism: Homo sapiens
Source: Probes & Drugs

Targets (4):
- AURKA (aurora kinase A): biochemical pActivity 7.72
- AURKB (aurora kinase B): biochemical pActivity 9.5
- FLT3 (fms related receptor tyrosine kinase 3): biochemical pActivity 5.83
- KIT (KIT proto-oncogene, receptor tyrosine kinase): biochemical pActivity 5.88
